Organism: Caenorhabditis elegans
Source: WormBase phenotype annotations

Genes whose perturbation gives this phenotype (2):
- gspd-1 (Glucose-6-phosphate 1-dehydrogenase): (RNAi) WBPaper00042351
- pmk-1 (Mitogen-activated protein kinase pmk-1): (allele) WBPaper00044630

Phenotype: oxidative DNA damage variant
Animals exhibit variations in levels of DNA damage caused by oxidative stress.
Identifier: WBPhenotype:0002183
Parent terms: is a DNA metabolism variant
